# spherical high-density lipoprotein particle

Organism: Homo sapiens
Source: Harmonizome dataset COMPARTMENTS Curated Protein Localization Evidence Scores
Set type: cellular component
Association: protein-cellular component associations by integrating evidence from manual literature curation
Measurement: association by literature curation

A mature high-density lipoprotein (HDL) particle, converted from discoidal HDL particles following the esterification of cholesterol in the particle by phosphatidylcholine-sterol O-acyltransferase (lecithin cholesterol acyltransferase; LCAT). (Gene Ontology, GO_0034366)

Genes (8):
APOC2 APOC3 APOM APOA1 APOA2 PON1 CLU HPR
